Organism: Homo sapiens
Source: Probes & Drugs

Targets (11):
- ALDH1A1 (aldehyde dehydrogenase 1 family member A1): biochemical pActivity 4.55
- CYP1A2 (cytochrome P450 family 1 subfamily A member 2): biochemical pActivity 4.8
- CYP2D6 (cytochrome P450 family 2 subfamily D member 6 (gene/pseudogene)): biochemical pActivity 5.1
- CYP3A4 (cytochrome P450 family 3 subfamily A member 4): biochemical pActivity 4.6
- FFP: biochemical pActivity 4.25
- HPGD (15-hydroxyprostaglandin dehydrogenase): biochemical pActivity 5.2
- HSD17B10 (hydroxysteroid 17-beta dehydrogenase 10): biochemical pActivity 4.5
- KDM4E (lysine demethylase 4E): biochemical pActivity 4.85
- KMT2A (lysine methyltransferase 2A): biochemical pActivity 4.5
- MEN1 (menin 1): biochemical pActivity 4.5
- PTGIR (prostaglandin I2 receptor): agonist; biochemical pActivity 8.0

Compound: BMY 45778
